Organism: Homo sapiens
Source: Human Phenotype Ontology gene annotations

Genes with this phenotype in their diseases (208):
- CFL2: Typical nemaline myopathy (ORPHA:171436, occasional)
- WHCR (Wolf-Hirschhorn syndrome): Wolf-Hirschhorn syndrome (OMIM:194190)
- EIF4A3 (eukaryotic translation initiation factor 4A3): Richieri Costa-Pereira syndrome (OMIM:268305, occasional)
- DSTYK: Autosomal recessive spastic paraplegia type 23 (ORPHA:101003, occasional)
- USP9X: intellectual developmental disorder, X-linked 99, syndromic, female-restricted (OMIM:300968)
- VAC14: Yunis-Varon syndrome (ORPHA:3472, occasional)
- FIG4: Yunis-Varon syndrome (ORPHA:3472, occasional); Yunis-Varon syndrome (OMIM:216340, 6/14)
- ACTA1: Typical nemaline myopathy (ORPHA:171436, occasional)
- KIF22: spondyloepimetaphyseal dysplasia with multiple dislocations (OMIM:603546, 1/8); Spondyloepimetaphyseal dysplasia with joint laxity, leptodactylic type (ORPHA:93360, occasional)
- SCYL2: Neurogenic arthrogryposis multiplex congenita (ORPHA:1143, occasional)
- CRNKL1: progressive microcephaly with simplified gyral pattern and cerebellar hypoplasia (OMIM:621436, 1/1)
- NIPBL: Cornelia de Lange syndrome (ORPHA:199, occasional)
- STIL: Midline interhemispheric variant of holoprosencephaly (ORPHA:93926, occasional); Lobar holoprosencephaly (ORPHA:93924, occasional); Alobar holoprosencephaly (ORPHA:93925, occasional); 1 more
- GMPPB: Congenital muscular dystrophy with intellectual disability (ORPHA:370968, occasional)
- TGIF1: Midline interhemispheric variant of holoprosencephaly (ORPHA:93926, occasional); Lobar holoprosencephaly (ORPHA:93924, occasional); Alobar holoprosencephaly (ORPHA:93925, occasional); 1 more
- GJA1: oculodentodigital dysplasia (OMIM:164200)
- DHCR7: Smith-Lemli-Opitz syndrome (ORPHA:818, frequent); Smith-Lemli-Opitz syndrome (OMIM:270400)
- DVL1: autosomal dominant Robinow syndrome 2 (OMIM:616331, 1/1); Autosomal dominant Robinow syndrome (ORPHA:3107, occasional)
- POLR3B: leukodystrophy, hypomyelinating, 8, with or without oligodontia and/or hypogonadotropic hypogonadism (OMIM:614381, 1/1)
- LTBP1: Autosomal recessive cutis laxa type 1 (ORPHA:90349, occasional); cutis laxa, autosomal recessive, type 2E (OMIM:619451, 1/8)
- ERCC1: cerebrooculofacioskeletal syndrome 4 (OMIM:610758, 1/1)
- NEB: Typical nemaline myopathy (ORPHA:171436, occasional)
- SHH: Midline interhemispheric variant of holoprosencephaly (ORPHA:93926, occasional); Lobar holoprosencephaly (ORPHA:93924, occasional); Alobar holoprosencephaly (ORPHA:93925, occasional); 1 more
- APC: Cenani-Lenz syndrome (ORPHA:3258, occasional)
- SMC1A: Cornelia de Lange syndrome (ORPHA:199, occasional); Semilobar holoprosencephaly (ORPHA:220386, occasional)
- RAD51: Fanconi anemia (ORPHA:84, occasional)
- FZD2: Autosomal dominant Robinow syndrome (ORPHA:3107, occasional)
- FANCF (FA complementation group F): Fanconi anemia (ORPHA:84, occasional)
- ZIC2: Midline interhemispheric variant of holoprosencephaly (ORPHA:93926, occasional); Lobar holoprosencephaly (ORPHA:93924, occasional); Alobar holoprosencephaly (ORPHA:93925, occasional); 1 more
- GLRB: Hereditary hyperekplexia (ORPHA:3197, occasional)
- CDON: Midline interhemispheric variant of holoprosencephaly (ORPHA:93926, occasional); Lobar holoprosencephaly (ORPHA:93924, occasional); Alobar holoprosencephaly (ORPHA:93925, occasional); 1 more
- FLNB: Atelosteogenesis type III (ORPHA:56305, frequent); Larsen syndrome (OMIM:150250, 16/20)
- FANCD2: Fanconi anemia (ORPHA:84, occasional)
- SEC31A: neurodevelopmental disorder with spastic quadriplegia, optic atrophy, seizures, and structural brain anomalies (OMIM:618651, 2/2)
- PTRH2 (peptidyl-tRNA hydrolase 2): neurologic, endocrine, and pancreatic disease, multisystem, infantile-onset 1 (OMIM:616263, 1/2)
- CPLX1: Wolf-Hirschhorn syndrome (OMIM:194190)
- B3GAT3: Larsen-like syndrome, B3GAT3 type (OMIM:245600)
- FGF8: Midline interhemispheric variant of holoprosencephaly (ORPHA:93926, occasional); Lobar holoprosencephaly (ORPHA:93924, occasional); Alobar holoprosencephaly (ORPHA:93925, occasional); 1 more
- CTBP1: Wolf-Hirschhorn syndrome (OMIM:194190)
- RNU4ATAC: microcephalic osteodysplastic primordial dwarfism type I (OMIM:210710); Lowry-Wood syndrome (OMIM:226960, 2/3)
- PLCH1: Alobar holoprosencephaly (ORPHA:93925, occasional)
- UBE2T: Fanconi anemia (ORPHA:84, occasional)
- FANCE: Fanconi anemia (ORPHA:84, occasional)
- MYH8: Trismus-pseudocamptodactyly syndrome (ORPHA:3377, occasional); trismus-pseudocamptodactyly syndrome (OMIM:158300)
- COL6A1: Ullrich congenital muscular dystrophy (ORPHA:75840, frequent); Ullrich congenital muscular dystrophy 1A (OMIM:254090)
- KMT2D: Kabuki syndrome (ORPHA:2322, occasional)
- ELN: Autosomal dominant cutis laxa (ORPHA:90348, occasional)
- ATAD1: Hereditary hyperekplexia (ORPHA:3197, occasional)
- ERI1 (exoribonuclease 1): spondyloepimetaphyseal dysplasia, Guo-Campeau type (OMIM:620663, 2/2)
- COL5A1: Classical Ehlers-Danlos syndrome (ORPHA:287, occasional)
- PALB2: Fanconi anemia (ORPHA:84, occasional)
- FBXO22: Tayoun-Maawali syndrome (OMIM:621184, 4/15)
- ARNT2: Webb-Dattani syndrome (OMIM:615926, 6/6)
- BRIP1 (BRCA1 interacting DNA helicase 1): Fanconi anemia (ORPHA:84, occasional)
- IPO8: VISS syndrome (OMIM:619472, 1/7)
- AKT1: Proteus syndrome (ORPHA:744, occasional)
- NSD2 (nuclear receptor binding SET domain protein 2): Wolf-Hirschhorn syndrome (OMIM:194190)
- LARGE1 (LARGE xylosyl- and glucuronyltransferase 1): Congenital muscular dystrophy with intellectual disability (ORPHA:370968, occasional)
- FANCG: Fanconi anemia (ORPHA:84, occasional)
- FKRP: Congenital muscular dystrophy with intellectual disability (ORPHA:370968, occasional)
- FLNA: Melnick-Needles syndrome (ORPHA:2484, frequent); Melnick-Needles syndrome (OMIM:309350); otopalatodigital syndrome type 1 (OMIM:311300)
- ALDH18A1: ALDH18A1-related de Barsy syndrome (OMIM:219150, 3/4); Autosomal dominant cutis laxa (ORPHA:90348, occasional); cutis laxa, autosomal dominant 3 (OMIM:616603, 5/7)
- DVL3 (dishevelled segment polarity protein 3): Autosomal dominant Robinow syndrome (ORPHA:3107, occasional)
- COL25A1: Neurogenic arthrogryposis multiplex congenita (ORPHA:1143, occasional)
- ALG9: ALG9-congenital disorder of glycosylation (OMIM:608776, 2/4)
- ROR2: autosomal recessive Robinow syndrome (OMIM:268310, 3/19)
- FANCB: Fanconi anemia (ORPHA:84, occasional); VACTERL with hydrocephalus (ORPHA:3412, occasional)
- TFE3: intellectual developmental disorder, X-linked, syndromic, with pigmentary mosaicism and coarse facies (OMIM:301066, 1/5)
- GAS1: Midline interhemispheric variant of holoprosencephaly (ORPHA:93926, occasional); Lobar holoprosencephaly (ORPHA:93924, occasional); Alobar holoprosencephaly (ORPHA:93925, occasional); 1 more
- WNT5A: Autosomal dominant Robinow syndrome (ORPHA:3107, occasional)
- OCRL (OCRL inositol polyphosphate-5-phosphatase): oculocerebrorenal syndrome (OMIM:309000); Oculocerebrorenal syndrome of Lowe (ORPHA:534, occasional)
- GORAB: Geroderma osteodysplastica (ORPHA:2078, frequent)
- KDM6A (lysine demethylase 6A): Kabuki syndrome (ORPHA:2322, occasional); Kabuki syndrome 2 (OMIM:300867, 2/3)
- LRP4: Cenani-Lenz syndrome (ORPHA:3258, occasional)
- PYCR1: PYCR1-related de Barsy syndrome (OMIM:614438, 15/22); Geroderma osteodysplastica (ORPHA:2078, frequent)
- TPM2: Typical nemaline myopathy (ORPHA:171436, occasional)
- GLI3: Pallister-Hall syndrome (ORPHA:672, frequent); Pallister-Hall syndrome (OMIM:146510); Isolated tibial hemimelia (ORPHA:93322, very rare)
- BRCA2: Fanconi anemia (ORPHA:84, occasional)
- EXOSC3: pontocerebellar hypoplasia type 1B (OMIM:614678)
- GPHN: Hereditary hyperekplexia (ORPHA:3197, occasional); hyperekplexia 1 (OMIM:149400)
- ATR (ATR checkpoint kinase): Seckel syndrome 1 (OMIM:210600)
- KLHL41: Typical nemaline myopathy (ORPHA:171436, occasional)
- GLRA1 (glycine receptor alpha 1): Hereditary hyperekplexia (ORPHA:3197, occasional); hyperekplexia 1 (OMIM:149400)
- ATP7A: Occipital horn syndrome (ORPHA:198, occasional)
- SIX3: Midline interhemispheric variant of holoprosencephaly (ORPHA:93926, occasional); Lobar holoprosencephaly (ORPHA:93924, occasional); Alobar holoprosencephaly (ORPHA:93925, occasional); 1 more
- CD96: C syndrome (OMIM:211750)
- GNPTAB: mucolipidosis type II (OMIM:252500); Mucolipidosis type II (ORPHA:576, occasional)
- RFWD3: Fanconi anemia (ORPHA:84, occasional)
- COLEC10: 3MC syndrome (ORPHA:293843, occasional)
- TNNT3 (troponin T3, fast skeletal type): arthrogryposis, distal, type 2B2 (OMIM:618435)
- MBTPS2: IFAP syndrome 1, with or without BRESHECK syndrome (OMIM:308205, occasional)
- DISP1: Midline interhemispheric variant of holoprosencephaly (ORPHA:93926, occasional); Lobar holoprosencephaly (ORPHA:93924, occasional); Alobar holoprosencephaly (ORPHA:93925, occasional); 1 more
- XRCC2: Fanconi anemia (ORPHA:84, occasional)
- DPYSL5: Ritscher-Schinzel syndrome 4 (OMIM:619435, 1/8)
- NFIX: 19p13.3 microduplication syndrome (ORPHA:447980, occasional)
- CCDC47: trichohepatoneurodevelopmental syndrome (OMIM:618268, 2/3)
- FANCI: Fanconi anemia (ORPHA:84, occasional)
- RAD51C (RAD51 paralog C): Fanconi anemia (ORPHA:84, occasional)
- SIL1: Marinesco-Sjögren syndrome (ORPHA:559, frequent)
- HK1: neurodevelopmental disorder with visual defects and brain anomalies (OMIM:618547, 1/7)
- COLEC11: 3MC syndrome 2 (OMIM:265050); 3MC syndrome (ORPHA:293843, occasional)
- C12orf57: temtamy syndrome (OMIM:218340)
- TRIM8: focal segmental glomerulosclerosis and neurodevelopmental syndrome (OMIM:619428, 1/1)
- KANSL1: Koolen-de Vries syndrome (OMIM:610443, 6/22)
- TBX15: pelviscapular dysplasia (OMIM:260660, 2/2)
- GLI2: Midline interhemispheric variant of holoprosencephaly (ORPHA:93926, occasional); Lobar holoprosencephaly (ORPHA:93924, occasional); Alobar holoprosencephaly (ORPHA:93925, occasional); 1 more
- RBM8A: Thrombocytopenia-absent radius syndrome (ORPHA:3320, frequent); thrombocytopenia-absent radius syndrome (OMIM:274000, frequent)
- COL27A1: Steel syndrome (OMIM:615155, 2/2)
- GDF5: Acromesomelic dysplasia, Hunter-Thompson type (ORPHA:968, frequent); acromesomelic dysplasia, Hunter-Thompson type (OMIM:201250)
- CEP85L: Posterior-predominant lissencephaly-broad flat pons and medulla-midline crossing defects syndrome (ORPHA:572013, occasional)
- EXOC6B: spondyloepimetaphyseal dysplasia with joint laxity, type 3 (OMIM:618395, 2/2)
- EIF2AK3: Wolcott-Rallison syndrome (OMIM:226980)
- TONSL: SPONASTRIME dysplasia (ORPHA:93357, occasional)
- FANCC: Fanconi anemia (ORPHA:84, occasional)
- STAG2: Alobar holoprosencephaly (ORPHA:93925, occasional); Semilobar holoprosencephaly (ORPHA:220386, occasional)
- IFIH1: Singleton-Merten syndrome 1 (OMIM:182250)
- HPRT1: Lesch-Nyhan syndrome (OMIM:300322, 5/20)
- EBP: X-linked dominant chondrodysplasia punctata (ORPHA:35173, occasional)
- SLX4: Fanconi anemia (ORPHA:84, occasional)
- PIGL: CHIME syndrome (ORPHA:3474, occasional)
- NODAL: Midline interhemispheric variant of holoprosencephaly (ORPHA:93926, occasional); Lobar holoprosencephaly (ORPHA:93924, occasional); Alobar holoprosencephaly (ORPHA:93925, occasional); 1 more
- ATP6V1A: autosomal recessive cutis laxa type 2D (OMIM:617403, 2/3)
- ERGIC1: Neurogenic arthrogryposis multiplex congenita (ORPHA:1143, occasional)
- COL2A1: Kniest dysplasia (OMIM:156550); spondyloepiphyseal dysplasia congenita (OMIM:183900)
- DONSON (DNA replication fork stabilization factor DONSON): Meier-Gorlin syndrome 10 (OMIM:621528, 1/1)
- HNRNPH1: neurodevelopmental disorder with craniofacial dysmorphism and skeletal defects (OMIM:620083, 1/1)
- FUT8: congenital disorder of glycosylation with defective fucosylation 1 (OMIM:618005, 1/3)
- SLC6A9 (solute carrier family 6 member 9): atypical glycine encephalopathy (OMIM:617301)
- RYR3: congenital myopathy 20 (OMIM:620310, 1/2)
- XYLT1: Desbuquois dysplasia 2 (OMIM:615777, 3/7)
- AARS1: developmental and epileptic encephalopathy, 29 (OMIM:616339, 2/3)
- SMO (smoothened, frizzled class receptor): congenital hypothalamic hamartoma syndrome (OMIM:241800)
- COL5A2: Classical Ehlers-Danlos syndrome (ORPHA:287, occasional)
- NKX3-2: spondylo-megaepiphyseal-metaphyseal dysplasia (OMIM:613330, 1/3)
- FAAP100: Fanconi anemia (ORPHA:84, occasional)
- CUL7: 3M syndrome 1 (OMIM:273750)
- ZC4H2: Wieacker-Wolff syndrome, female-restricted (OMIM:301041); Wieacker-Wolff syndrome (OMIM:314580)
- SLC35A3: autism spectrum disorder - epilepsy - arthrogryposis syndrome (OMIM:615553, 8/8); Autism spectrum disorder-epilepsy-arthrogryposis syndrome (ORPHA:370943, occasional)
- MED16: Guillouet-Gordon syndrome (OMIM:621220, 1/1)
- FANCL: Fanconi anemia (ORPHA:84, occasional)
- MYH3: Freeman-Sheldon syndrome (OMIM:193700)
- SLC12A2: Delpire-McNeill syndrome (OMIM:619083)
- HOXA11: radioulnar synostosis with amegakaryocytic thrombocytopenia 1 (OMIM:605432)
- PTCH1: Midline interhemispheric variant of holoprosencephaly (ORPHA:93926, occasional); Lobar holoprosencephaly (ORPHA:93924, occasional); Alobar holoprosencephaly (ORPHA:93925, occasional); 1 more
- AEBP1: Classical-like Ehlers-Danlos syndrome type 2 (ORPHA:536532, frequent); Ehlers-Danlos syndrome, classic-like, 2 (OMIM:618000, 3/3)
- OSGEP: Galloway-Mowat syndrome 3 (OMIM:617729)
- MAD2L2: Fanconi anemia (ORPHA:84, occasional)
- ERCC4: Fanconi anemia (ORPHA:84, occasional)
- BICD2: spinal muscular atrophy, lower extremity-predominant, 2b, prenatal onset, autosomal dominant (OMIM:618291, 1/2)
- COL1A2: Ehlers-Danlos syndrome, arthrochalasia type, 2 (OMIM:617821, 1/1); Arthrochalasia Ehlers-Danlos syndrome (ORPHA:1899, very frequent)
- LETM1: Wolf-Hirschhorn syndrome (OMIM:194190)
- WNT7A: phocomelia, Schinzel type (OMIM:276820, occasional)
- UNC13A: neurodevelopmental disorder with hypotonia, epilepsy, and absent speech (OMIM:621455, 1/1)
- PYCR2: PYCR2-related microcephaly-progressive leukoencephalopathy (ORPHA:481152, occasional)
- IARS2 (isoleucyl-tRNA synthetase 2, mitochondrial): Cataract-growth hormone deficiency-sensory neuropathy-sensorineural hearing loss-skeletal dysplasia syndrome (ORPHA:436174, very frequent); cataract-growth hormone deficiency-sensory neuropathy-sensorineural hearing loss-skeletal dysplasia syndrome (OMIM:616007, 2/2)
- MCTP2: Distal deletion 15q syndrome (ORPHA:1596, frequent)
- WDR83OS: neurodevelopmental disorder with variable familial hypercholanemia (OMIM:621016, 1/3)
- MAU2: Cornelia de Lange syndrome (ORPHA:199, occasional)
- MACF1: Posterior-predominant lissencephaly-broad flat pons and medulla-midline crossing defects syndrome (ORPHA:572013, occasional)
- FBLN5: Autosomal dominant cutis laxa (ORPHA:90348, occasional); Autosomal recessive cutis laxa type 1 (ORPHA:90349, occasional)
- COL12A1: Ullrich congenital muscular dystrophy (ORPHA:75840, frequent); Bethlem myopathy 2 (OMIM:616471, 2/5)
- POMT1 (protein O-mannosyltransferase 1): Congenital muscular dystrophy with intellectual disability (ORPHA:370968, occasional)
- FGFRL1 (fibroblast growth factor receptor like 1): Wolf-Hirschhorn syndrome (OMIM:194190)
- RAD21: Cornelia de Lange syndrome (ORPHA:199, occasional)
- BRD4: Cornelia de Lange syndrome (ORPHA:199, occasional)
- CHRNG: autosomal recessive multiple pterygium syndrome (OMIM:265000)
- EFEMP2: Autosomal recessive cutis laxa type 1 (ORPHA:90349, occasional)
- FANCA: Fanconi anemia (ORPHA:84, occasional)
- ZMPSTE24: Hutchinson-Gilford progeria syndrome (ORPHA:740, frequent)
- RUNX2: cleidocranial dysplasia 1 (OMIM:119600, 1/3)
- SLC2A10: Arterial tortuosity syndrome (ORPHA:3342, occasional)
- CRIPTO: Midline interhemispheric variant of holoprosencephaly (ORPHA:93926, occasional); Lobar holoprosencephaly (ORPHA:93924, occasional); Alobar holoprosencephaly (ORPHA:93925, occasional); 1 more
- DLL1: Midline interhemispheric variant of holoprosencephaly (ORPHA:93926, occasional); Lobar holoprosencephaly (ORPHA:93924, occasional); Alobar holoprosencephaly (ORPHA:93925, occasional); 1 more
- SLC6A5: Hereditary hyperekplexia (ORPHA:3197, occasional)
- MASP1: 3MC syndrome (ORPHA:293843, occasional)
- COL1A1: Classical Ehlers-Danlos syndrome (ORPHA:287, occasional); Arthrochalasia Ehlers-Danlos syndrome (ORPHA:1899, very frequent)
- LMNA: Hutchinson-Gilford progeria syndrome (ORPHA:740, frequent)
- HDAC8: Cornelia de Lange syndrome (ORPHA:199, occasional)
- PUF60 (poly(U) binding splicing factor 60): Intellectual disability-cardiac anomalies-short stature-joint laxity syndrome (ORPHA:508498, occasional); 8q24.3 microdeletion syndrome (OMIM:615583)
- FOXH1: Midline interhemispheric variant of holoprosencephaly (ORPHA:93926, occasional); Lobar holoprosencephaly (ORPHA:93924, occasional); Alobar holoprosencephaly (ORPHA:93925, occasional); 1 more
- SF3B4: Nager acrofacial dysostosis (OMIM:154400)
- POMT2: Congenital muscular dystrophy with intellectual disability (ORPHA:370968, occasional); muscular dystrophy-dystroglycanopathy (congenital with impaired intellectual development), type B, 2 (OMIM:613156)
- COL6A3: Ullrich congenital muscular dystrophy (ORPHA:75840, frequent)
- CHST3: Larsen-like syndrome, B3GAT3 type (OMIM:245600)
- TOR1A: arthrogryposis multiplex congenita 5 (OMIM:618947, 1/1)
- RNU5B-1: neurodevelopmental disorder with seizures and joint laxity (OMIM:621302, 1/1)
- IL6ST: hyper-IgE recurrent infection syndrome 4, autosomal recessive (OMIM:618523, 1/1)
- GSC: short stature-auditory canal atresia-mandibular hypoplasia-skeletal anomalies syndrome (OMIM:602471, 4/4)
- HDAC4: neurodevelopmental disorder with central hypotonia and dysmorphic facies (OMIM:619797, 2/4)
- BRCA1 (BRCA1 DNA repair associated): Fanconi anemia (ORPHA:84, occasional)
- LMOD3: Typical nemaline myopathy (ORPHA:171436, occasional)
- COL6A2 (collagen type VI alpha 2 chain): Ullrich congenital muscular dystrophy (ORPHA:75840, frequent); Ullrich congenital muscular dystrophy 1B (OMIM:620727, 4/7)
- AFF3: KINSSHIP syndrome (OMIM:619297, 3/18)
- SMOC1: Microphthalmia with limb anomalies (ORPHA:1106, occasional); microphthalmia with limb anomalies (OMIM:206920)
- B3GALT6: spondyloepimetaphyseal dysplasia with joint laxity, type 1, with or without fractures (OMIM:271640, 11/17); Ehlers-Danlos syndrome, spondylodysplastic type, 2 (OMIM:615349, 3/4)
- SPARC: osteogenesis imperfecta type 17 (OMIM:616507, 1/2)
- COX8A (cytochrome c oxidase subunit 8A): mitochondrial complex IV deficiency, nuclear type 15 (OMIM:619059, 1/1)
- EBF3: Distal deletion 10q syndrome (ORPHA:96148, very rare)
- FLI1: Jacobsen syndrome (ORPHA:2308, occasional)
- FGFR1: Lobar holoprosencephaly (ORPHA:93924, occasional); Semilobar holoprosencephaly (ORPHA:220386, occasional)
- PLOD1: Kyphoscoliotic Ehlers-Danlos syndrome due to lysyl hydroxylase 1 deficiency (ORPHA:1900, frequent)
- FANCM (FA complementation group M): Fanconi anemia (ORPHA:84, occasional)
- SMC3: Cornelia de Lange syndrome (ORPHA:199, occasional)
- HACE1: Spastic paraplegia-severe developmental delay-epilepsy syndrome (ORPHA:464282, frequent); spastic paraplegia-severe developmental delay-epilepsy syndrome (OMIM:616756, occasional)
- SLC26A2: Multiple epiphyseal dysplasia type 4 (ORPHA:93307, occasional)
- SOX9: Campomelic dysplasia (ORPHA:140, very frequent); campomelic dysplasia (OMIM:114290, 1/5)
- PHLDB1: osteogenesis imperfecta, type 23 (OMIM:620639, 1/5)
- UBA2: ACCES syndrome (OMIM:619959, 1/1)

Genes in whose patients this phenotype was looked for and not seen (1):
- ERI1 : Hoxha-Aliu syndrome (OMIM:620662, 0/2)

Further genes annotated to more specific terms (61):
- GEMIN4 (gem nuclear organelle associated protein 4)
- ATP6V1E1 (ATPase H+ transporting V1 subunit E1)
- OBSL1 (obscurin like cytoskeletal adaptor 1)
- ABCC9 (ATP binding cassette subfamily C member 9)
- SHROOM4 (shroom family member 4)
- NSDHL (NAD(P) dependent 3-beta-hydroxysteroid dehydrogenase NSDHL)
- AHDC1 (AT-hook DNA binding motif containing 1)
- ZIC3 (Zic family zinc finger 3)
- SIX1 (SIX homeobox 1)
- MAP3K7 (mitogen-activated protein kinase kinase kinase 7)
- DNAJC21 (DnaJ heat shock protein family (Hsp40) member C21)
- SKOR2 (SKI family transcriptional corepressor 2)
- NGLY1 (N-glycanase 1)
- ECEL1 (endothelin converting enzyme like 1)
- PPP2R5D (protein phosphatase 2 regulatory subunit B'delta)
- PRDM5 (PR/SET domain 5)
- KAT6B (lysine acetyltransferase 6B)
- ATP6V0A2 (ATPase H+ transporting V0 subunit a2)
- CLTCL1 (clathrin heavy chain like 1)
- CCDC8 (coiled-coil domain containing 8 subunit of 3M complex)
- FBLN1 (fibulin 1)
- UBE3B (ubiquitin protein ligase E3B)
- TBCD (tubulin folding cofactor D)
- HACD1 (3-hydroxyacyl-CoA dehydratase 1)
- NAA10 (N-alpha-acetyltransferase 10, NatA catalytic subunit)
- LONP1 (lon peptidase 1, mitochondrial)
- CHRM3 (cholinergic receptor muscarinic 3)
- SCN4A (sodium voltage-gated channel alpha subunit 4)
- SNRPB (small nuclear ribonucleoprotein polypeptides B and B1)
- HSPG2 (heparan sulfate proteoglycan 2)
- RYR1 (ryanodine receptor 1)
- PIEZO2 (piezo type mechanosensitive ion channel component 2)
- MKKS (MKKS centrosomal shuttling protein)
- TSHZ3 (teashirt zinc finger homeobox 3)
- FHL1 (four and a half LIM domains 1)
- VIPAS39 (VPS33B interacting protein, apical-basolateral polarity regulator, spe-39 homolog)
- COL3A1 (collagen type III alpha 1 chain)
- VPS33B (VPS33B late endosome and lysosome associated)
- CLCN3 (Cl-/H+ antiporter 3)
- PORCN (porcupine O-acyltransferase)
- GPC3 (glypican 3)
- TRIM33 (tripartite motif containing 33)
- RECQL4 (RecQ like helicase 4)
- KDM6B (lysine demethylase 6B)
- YWHAE (tyrosine 3-monooxygenase/tryptophan 5-monooxygenase activation protein epsilon)
- LRP1 (LDL receptor related protein 1)
- DHODH (dihydroorotate dehydrogenase (quinone))
- TPM3 (tropomyosin 3)
- MAP3K20 (mitogen-activated protein kinase kinase kinase 20)
- ITGA7 (integrin subunit alpha 7)
- EYA1 (EYA transcriptional coactivator and phosphatase 1)
- DST (dystonin)
- ALDH3A2 (aldehyde dehydrogenase 3 family member A2)
- PAFAH1B1 (platelet activating factor acetylhydrolase 1b regulatory subunit 1)
- RBMX (RNA binding motif protein X-linked)
- THRA (thyroid hormone receptor alpha)
- TELO2 (telomere maintenance 2)
- GPC4 (glypican 4)
- SELENON (selenoprotein N)
- MYL2 (myosin light chain 2)
- ZNF469 (zinc finger protein 469)

Phenotype: Hip dislocation
Displacement of the femur from its normal location in the hip joint.
Identifier: HP:0002827
Synonyms: Dislocated femoral heads; Dislocated hips; Dislocation of hip; Dislocation of the femoral head
Parent terms: is a Abnormal hip joint morphology; is a Lower extremity joint dislocation
Child terms with annotated genes: Congenital hip dislocation (86)
